Set: Adult Primary Cutaneous Anaplastic Large Cell Lymphoma
Species: Homo sapiens
Database: Harmonizome dataset DisGeNET Gene-Disease Associations
Link: https://www.disgenet.org/browser/0/1/0/C1332214
Set type: disease
Association: gene-disease associations curated from genetic association studies
Measurement: genetic association by data aggregation from genome-wide association and other genetic association studies

Genes (12):
- ACSBG1 (acyl-CoA synthetase bubblegum family member 1)
- ACVRL1 (activin A receptor like type 1)
- ALK (ALK receptor tyrosine kinase)
- FOXP3 (forkhead box P3)
- IRF4 (interferon regulatory factor 4)
- MUC1 (mucin 1, cell surface associated)
- RAPH1 (Ras association (RalGDS/AF-6) and pleckstrin homology domains 1)
- SATB1 (SATB homeobox 1)
- SLPI (secretory leukocyte peptidase inhibitor)
- SMUG1 (single-strand-selective monofunctional uracil-DNA glycosylase 1)
- TNFRSF8 (TNF receptor superfamily member 8)
- TOX (thymocyte selection associated high mobility group box)
